ABarppaapa
Caenorhabditis elegans, WormBase anatomy annotations

embryonic cell

Identifier: WBbt:0006180
Parent terms: is a embryonic cell

Genes expressed here (5):
- elt-6 (Transcription factor elt-6): WBPaper00004833
- hcp-3 (Histone H3-like centromeric protein hcp-3): uncertain, WBPaper00005281
- lin-26 (Transcription factor lin-26): WBPaper00040986
- egl-18 (Putative transcription factor egl-18): WBPaper00004833
- lat-1 (Latrophilin-like protein 1): WBPaper00041503

Genes expressed here: enriched, WBPaper00061340 (300):
B0361.9 acdh-12 faxc-1 dnj-20 igdb-3 cutl-2 dpy-7 Y110A2AL.4 Y54E5A.8 cyp-13B1 col-76 C01H6.8 sra-34 ins-33 F17C8.9 F58H10.1 mcu-1 cyn-6 F26E4.3 phlp-2 ugt-60 fkb-3 F55C9.3 dct-6 noah-1
C26B9.3 fkb-7 ech-8 col-121 dpy-10 tdo-2 clec-78 gst-42 prx-12 ven-1 daf-22 T24C12.3 clec-196 mca-2 F15B9.8 ctg-1 Y55B1BL.1 nhr-62 F38B7.2 pax-3 lips-10 ptr-23 asns-2 lrp-1 K03B8.8
inx-12 srlf-31 lact-5 prx-3 cest-33 cuti-1 tag-10 fasn-1 F11E6.9 ptr-25 dhhc-4 hadb-1 T05E12.8 dsl-3 prx-13 ins-34 acox-1.2 nab-1 fln-2 F57B9.1 T09F5.1 sma-1 ugt-58 prx-6 best-14
best-8 E04F6.6 ctsa-3.2 C05C8.7 F46E10.2 Y73C8B.3 aco-1 C44C1.1 W09D6.5 F53B3.5 nhr-34 C06C3.4 K11H12.7 mup-4 F55C9.5 F44E2.4 Y57G11C.31 rml-5 pmt-2 F46F11.7 F31C3.6 kynu-1 zip-12 nhx-1 gtnt-51
ham-2 K08H2.7 Y45F10A.7 lfe-2 nsy-4 ptr-1 cpg-8 cpt-4 nac-1 dhs-27 dsl-6 cyp-29A2 glam-3 gly-6 unc-52 K02E10.4 nhr-22 inx-13 prx-2 cht-1 cpg-20 Y41G9A.10 drd-1 cki-2 dpy-14
hacl-1 cbl-1 nhx-3 B0205.4 grsp-3 T28C6.8 T20B3.1 R148.5 nhr-94 ctl-2 Y41D4B.6 acn-1 ugt-25 dhs-4 mab-21 H41C03.1 R05D3.9 mecr-2 Y38H8A.1 acsd-1 H40L08.2 dhs-21 dhs-28 C31C9.7 cpg-24
let-653 T01D1.8 R05H11.2 ZK669.2 pcbd-1 T25B9.1 acbp-3 bus-18 txdc-12.1 F27D9.7 npr-42 aass-1 C09F9.2 sym-1 ret-1 Y102A11A.5 alh-10 idh-1 sdz-8 mlt-8 hum-4 aldo-2 F48F7.3 VC5.2 B0393.5
nnt-1 vab-3 idpp-16 lam-3 qdpr-1 zig-3 Y58A7A.2 aagr-4 lpr-7 mfsc-1 chw-1 dpy-3 dpy-11 col-158 ced-1 gst-12 Y41G9A.5 F37C4.4 ifb-1 T19C4.1 maoc-1 him-8 D1014.2 gmap-1 tep-1
nhr-263 cpn-2 ras-2 cyp-34A1 elt-3 pmp-2 fbn-1 pmpl-1 C47E12.13 W04H10.6 fbxa-46 fig-1 F40H3.3 C26F1.1 lact-8 dpy-17 cyp-13A10 T14B4.5 nhr-145 dbd-2 F32H2.6 sru-20 K07B1.4 spin-1 gtnt-2
hgo-1 dao-3 Y106G6D.8 hxk-1 vgln-1 F53F1.2 F46G11.6 pals-1 pod-2 F46H5.7 cyp-13B2 Y45F10B.59 ZK402.3 nlp-31 txdc-12.2 sqt-3 prx-14 tag-273 gpdh-2 C17C3.1 nhr-163 B0365.9 acdh-11 let-4 rml-3
prx-5 F40A3.2 C48E7.1 cest-24 noah-2 M03A1.8 F58B6.1 acs-5 gtnt-29 gst-20 cal-5 K10D3.6 rml-4 pah-1 ceeh-1 vab-19 nhr-97 hch-1 nhr-221 str-31 pgm-2 wrt-10 acox-1.1 let-805 inx-5
R12C12.5 hsp-25 Y51H4A.24 T19B10.5 gpdh-1 ifa-3 F41C3.2 mlt-11 dpy-2 nhr-152 C39B10.7 C07A4.2 Y23H5B.8 ttr-20 erp-44.2 clec-1 D1005.2 C29E4.15 pdi-2 bus-6 cysl-2 K09G1.1 tbx-11 C55A6.6 F48D6.4
